Phenotype: hypopnea
Species: Mus musculus
Database: Mouse Genome Informatics, Mammalian Phenotype annotations of single-gene genotypes
Description: breathing that is shallower and/or slower than normal
Identifier: MP:0001956
Synonyms: hypopnoea
Parent terms: is a abnormal breathing pattern

Genes whose perturbation gives this phenotype (3):
- Fgf9 (fibroblast growth factor 9): Fgf9<Eks>/Fgf9<Eks> PMID:12140681
- Klf7 (Kruppel-like transcription factor 7 (ubiquitous)): Klf7<tm1Rmz>/Klf7<tm1Rmz> PMID:15964824
- Cdk5 (cyclin dependent kinase 5): Cdk5<tm1Kul>/Cdk5<tm1Kul> PMID:8855328
